GO term: molybdopterin cofactor binding
Species: Canis lupus familiaris
Database: Gene Ontology annotations
Description: Binding to a molybdopterin cofactor (Moco), essential for the catalytic activity of some enzymes, e.g. sulfite oxidase, xanthine dehydrogenase, and aldehyde oxidase. The cofactor consists of a mononuclear molybdenum (Mo-molybdopterin) or tungsten ion (W-molybdopterin) coordinated by one or two molybdopterin ligands.
Identifier: GO:0043546
Synonyms: Moco binding
Parent terms: is a binding
Aspect: molecular function
Evidence codes: IBA biological aspect of ancestor; IEA electronic annotation

Genes annotated directly (3):
- XDH (xanthine dehydrogenase): enables, IEA
- SUOX (sulfite oxidase): enables, IBA; IEA
- MTARC1 (mitochondrial amidoxime reducing component 1): enables, IEA
